Set: PMC2904682__F1
Species: Homo sapiens
Database: Harmonizome dataset PFOCR Pathway Figure Associations 2024
Description: Schematic model of regulatory pathways involved in Mycn stabilization (Pathway Figure Optical Character Recognition, )
Study: PMC2904682
Link: https://pfocr.wikipathways.org/figures/PMC2904682__F1.html
Set type: pathway
Association: protein-pathway associations extracted from figures in published literature
Measurement: association by literature curation

Genes (10):
ALK, RICTOR, GSK3A, PDK2, PIN1, MYCN, PDK1, IGF1R, CDK1, MTOR
